arytenoid cartilage
Mus musculus, Alliance of Genome Resources curated wild-type expression

Identifier: EMAPA:18695
Parent terms: is a respiratory system cartilage; part of respiratory system connective tissue
Aspect: anatomical structure

Genes expressed here (13):
- Col8a1 (collagen, type VIII, alpha 1): (TS23, RNA in situ) PMID:21267068
- Tmem50b (transmembrane protein 50B): (TS23, RNA in situ) PMID:21267068
- Fgfrl1 (fibroblast growth factor receptor-like 1): (TS23, RNA in situ) PMID:21267068
- H2-T22 (histocompatibility 2, T region locus 22): (TS23, RNA in situ) PMID:21267068
- Wwp2 (WW domain containing E3 ubiquitin protein ligase 2): (TS23, RNA in situ) PMID:21267068
- Stard3nl (STARD3 N-terminal like): (TS23, RNA in situ) PMID:21267068
- Podn (podocan): (TS23, RNA in situ) PMID:21267068
- Cytl1 (cytokine-like 1): (TS23, RNA in situ) PMID:21267068
- Kank1 (KN motif and ankyrin repeat domains 1): (TS23, RNA in situ) PMID:21267068
- Fn1 (fibronectin 1): (TS24, immunohistochemistry) PMID:8937746
- Rps6ka6 (ribosomal protein S6 kinase A6): (TS23, RNA in situ) PMID:21267068
- Abtb2 (ankyrin repeat and BTB domain containing 2): (TS23, RNA in situ) PMID:21267068
- Acot6 (acyl-CoA thioesterase 6): (TS23, RNA in situ) PMID:21267068
